# retina deposits

Organism: Mus musculus
Source: Mouse Genome Informatics, Mammalian Phenotype annotations of single-gene genotypes

abnormal accumulation of material on the retina

Genes whose perturbation gives this phenotype (6):
- Ccr2 (C-C motif chemokine receptor 2): Ccr2<tm1Mae>/Ccr2<tm1Mae> PMID:14566334
- Tub (TUB bipartite transcription factor): Tub<tub>/Tub<tub> PMID:7479945
- Cyp4v3 (cytochrome P450, family 4, subfamily v, polypeptide 3): Cyp4v3<em1Xsu>/Cyp4v3<em1Xsu> PMID:35230417
- Cx3cr1 (C-X3-C motif chemokine receptor 1): Cx3cr1<tm1Zm>/Cx3cr1<tm1Zm> PMID:17909628
- Ppt1 (palmitoyl-protein thioesterase 1): Ppt1<tm1Hof>/Ppt1<tm1Hof> PMID:31578378
- Ccl2 (C-C motif chemokine ligand 2): Ccl2<tm1Rol>/Ccl2<tm1Rol> PMID:14566334

Further genes annotated to more specific terms (3):
- Enpp1 (ectonucleotide pyrophosphatase/phosphodiesterase 1)
- Ube3b (ubiquitin protein ligase E3B)
- Abcc6 (ATP-binding cassette, sub-family C member 6)

Identifier: MP:0006187
Synonyms: retinal deposits
Parent terms: is a abnormal retina morphology
Child terms with annotated genes: calcified retina (3)
